Disease: developmental and epileptic encephalopathy 3
Species: Xenopus laevis
Database: Alliance of Genome Resources disease annotations
Description: A developmental and epileptic encephalopathy characterized by onset in the first months of life of erratic, typically myoclonic, refractory seizures that has material basis in homozygous or compound heterozygous mutation in the SLC25A22 gene on chromosome 11p15.
Identifier: DOID:0080440
Synonyms: DEE3; early infantile epileptic encephalopathy 3; EIEE3; neonatal myoclonic epilepsy with suppression-burst pattern; SLC25A22-RELATED DISORDER
Parent terms: is a early infantile epileptic encephalopathy; is a autosomal recessive disease; is a developmental and epileptic encephalopathy; is a early myoclonic encephalopathy
Evidence codes: IEA electronic annotation

Associated genes (2):
- slc25a22.L (solute carrier family 25 (mitochondrial carrier: glutamate), member 22 L homeolog): implicated via orthology, IEA based on SLC25A22 (Hsa)
- slc25a22.S (solute carrier family 25 (mitochondrial carrier: glutamate), member 22 S homeolog): implicated via orthology, IEA based on SLC25A22 (Hsa)
